Structure: AS8
Species: Caenorhabditis elegans
Database: WormBase anatomy annotations
Description: Ventral cord motor neuron, innervates dorsal muscles, no ventral counterpart
Identifier: WBbt:0003908
Parent terms: is a ventral cord neuron; is a AS neuron

Genes expressed here (12):
- ace-2 (Carboxylic ester hydrolase): WBPaper00049020
- cho-1 (High-affinity choline transporter 1): WBPaper00049020 | enriched, WBPaper00061651
- coq-8 (Atypical kinase coq-8, mitochondrial): WBPaper00027036
- lin-39 (Homeobox protein lin-39): WBPaper00059042; WBPaper00060123; WBPaper00062521 | enriched, WBPaper00061651; WBPaper00066550
- lin-41 (Protein lin-41): WBPaper00061922
- mab-5 (Homeobox protein mab-5): WBPaper00060123; WBPaper00062521
- unc-17 (Vesicular acetylcholine transporter unc-17): WBPaper00049020 | enriched, WBPaper00061651
- unc-3 (Transcription factor unc-3): WBPaper00059042 | enriched, WBPaper00061651
- unc-53 (Adapter protein unc-53;Calponin-homology (CH) domain-containing protein): WBPaper00005353 | enriched, WBPaper00061651
- unc-55 (Nuclear hormone receptor unc-55): WBPaper00041941
- unc-62 (Homeobox protein unc-62): WBPaper00060123 | enriched, WBPaper00061651
- unc-8 (Degenerin unc-8): WBPaper00060815

Genes expressed here: WBPaper00060123 (19):
- ceh-39 (Homeobox protein ceh-39)
- ceh-38 (Homeobox protein ceh-38;One cut domain family member)
- ceh-58 (Homeobox domain-containing protein)
- unc-4 (Homeobox protein unc-4)
- ceh-41 (Homeobox domain-containing protein)
- ceh-88 (Homeobox domain-containing protein)
- ceh-89 (Homeodomain-only protein)
- ceh-82 (Homeobox domain-containing protein)
- nsy-7 (Transcription factor nsy-7)
- zag-1 (Zinc finger E-box-binding homeobox protein zag-1)
- ceh-74 (Homeobox domain-containing protein)
- ceh-44 (Homeobox protein cut-like ceh-44)
- ceh-20 (Homeobox protein ceh-20)
- ceh-30 (Homeobox protein ceh-30)
- zfh-2 (Zinc Finger and Homeobox;Zinc finger homeobox protein 4;Zinc finger protein)
- ceh-48 (One cut domain family member)
- ceh-18 (Homeobox protein ceh-18;POU domain protein)
- ceh-21 (Homeobox protein ceh-21)
- ceh-100 (Homeobox domain-containing protein)

Genes expressed here: enriched, WBPaper00061651 (70):
sng-1, his-62, unc-44, F22F1.2, hil-2, Y53F4B.45, rol-6, F57A8.1, F13E9.11, unc-77, rab-3, lep-5, F28E10.1, nlr-1, C08G9.1, npr-2, F38B6.6, lfi-1, cle-1, twk-43, nlp-9, cmd-1, mab-9, eat-6, ND6,
lin-42, nssp-78, acr-2, K07C11.7, ZK742.6, twk-13, tba-1, twk-7, hecw-1, frm-1, gpd-2, K09E4.4, cpna-5, T10B5.4, nlp-21, K09F6.10, lntl-1, sup-1, madd-4, elt-1, rrn-3.1, odr-2, mig-1, acr-14, K09F6.13,
spc-1, tbb-2, oig-5, twk-30, W05E10.5, ZK757.2, unc-70, lron-14, F47D12.3, zyx-1, acs-2, C26D10.6, unc-80, sax-7, exc-7, K09F6.9, F46C5.2, his-24, snt-1, tpan-1

Genes expressed here: enriched, WBPaper00061651; WBPaper00066550 (10):
rplp-0, F53F8.6, aqp-2, tsp-7, C13A2.12, gbb-2, linc-25, unc-54, zzz-1, F43C9.2

Genes expressed here: enriched, WBPaper00066550 (58):
- linc-7 (ncRNA)
- ben-1 (Tubulin beta chain)
- soem-1 (Protein soem-1)
- F42C5.9 (PH domain-containing protein)
- nssp-16 (Neuropeptide-Like Protein)
- tsp-9 (Tetraspanin)
- dct-1 (NIP3 homolog)
- F54E4.3 (DUF19 domain-containing protein)
- arrd-22 (Arrestin C-terminal-like domain-containing protein)
- acr-18 (AcetylCholine Receptor)
- rpl-13 (Large ribosomal subunit protein eL13)
- zig-8 (Zwei Ig domain protein zig-8)
- rfc-1 (Replication factor C subunit 1)
- F08D12.12 (RING-type domain-containing protein)
- egl-23 (Potassium channel domain-containing protein)
- unc-68 (Ryanodine receptor)
- H14E04.2 (Winged helix-turn-helix domain-containing protein)
- F08G5.19 (ncRNA)
- cutl-19 (Cuticlin-like protein 19)
- glb-7 (Globin domain-containing protein)
- C09G1.4 (uncharacterized protein)
- T19C3.3 (uncharacterized protein)
- acc-1 (Acetylcholine-gated chloride channel subunit acc-1;Ligand-gated ion channel 50)
- rpl-36A (Large ribosomal subunit protein eL42)
- pmp-3 (ATP-binding cassette sub-family D member 4)
- hot-6 (Protein quiver)
- F35A5.8 (BAR domain-containing protein;SH3 domain-containing GRB2-like protein B1)
- Y48A6C.4 (Pre-rRNA-processing protein Ipi1 N-terminal domain-containing protein)
- dhs-17 (Retinol dehydrogenase 14)
- F08F3.1 (uncharacterized protein)
- rps-23 (Small ribosomal subunit protein uS12)
- twk-48 (Potassium channel domain-containing protein)
- pab-1 (Polyadenylate-binding protein)
- ccb-2 (SH3 domain-containing protein)
- nosr-1 (BZIP domain-containing protein)
- Y72A10A.1 (F-box domain-containing protein;F-box/FBD/LRR-repeat protein;FBD domain-containing protein)
- glb-2 (GLOBIN domain-containing protein)
- nssp-19 (Neuropeptide-Like Protein)
- pha-1 (F-box domain-containing protein;FTH domain-containing protein)
- vha-13 (V-type proton ATPase catalytic subunit A)
- twk-40 (Potassium channel domain-containing protein)
- F11D5.1 (PH domain-containing protein;uncharacterized protein)
- K03H6.5 (G-protein coupled receptors family 1 profile domain-containing protein)
- Y40C5A.4 (G-protein coupled receptors family 1 profile domain-containing protein;GP-PDE domain-containing protein)
- unc-31 (Calcium-dependent secretion activator)
- F08G5.3 (BMERB domain-containing protein;Mnd1 domain-containing protein)
- mdt-26 (TFIIS N-terminal domain-containing protein)
- pxn-1 (Peroxidasin homolog pxn-1)
- rps-19 (Small ribosomal subunit protein eS19)
- ZC155.2 (Histone H2A/H2B/H3 domain-containing protein)
- kcnl-2 (Calmodulin-binding domain-containing protein)
- M7.8 (aralkylamine N-acetyltransferase)
- dbl-1 (Protein dbl-1)
- W10C4.1 (G-protein coupled receptors family 1 profile domain-containing protein)
- twk-39 (Potassium channel domain-containing protein)
- unc-64 (Syntaxin-1A homolog)
- fmil-1 (GAIN-B domain-containing protein)
- gei-3 (HMG box domain-containing protein)
